# NADP+ nucleosidase activity

Organism: Arabidopsis thaliana
Source: Gene Ontology annotations
Aspect: molecular function
Evidence codes: IDA direct assay; IEA electronic annotation

Catalysis of the reaction: NADP+ + H2O = ADP-D-ribose 2'-phosphate + nicotinamide + H+.

Genes annotated directly (1):
- AT1G47370 (Toll-Interleukin-Resistance (TIR) domain family protein): enables, IDA PMID:31439793; IEA

Identifier: GO:0050135
Synonyms: NADP nucleosidase activity; NADP(+) nucleosidase activity
Parent terms: is a hydrolase activity, hydrolyzing N-glycosyl compounds
